microRNA set: negative regulation of amyloid-beta formation (GO:1902430)
Species: Rattus norvegicus
Database: miEAA, GO Annotations indirect mature

microRNAs (3):
- rno-miR-1-3p
- rno-miR-206-3p
- rno-miR-320-3p
